Phenotype: determination of adult lifespan
Species: Danio rerio
Database: ZFIN single-gene phenotypes, by affected structure or process
Description: The pathways that regulate the duration of the adult phase of the life-cycle of an animal.
Identifier: GO:0008340
Parent terms: is a multicellular organismal process
Aspect: biological process

Genes whose perturbation gives this phenotype (1):
- tert (telomerase reverse transcriptase): (decreased process quality) tert<hu3430/hu3430> ZDB-PUB-130709-19
